Organism: Xenopus tropicalis
Source: Alliance of Genome Resources disease annotations
Evidence codes: IEA electronic annotation

Associated genes (14):
- cd274 (CD274 molecule): marker via orthology, IEA based on CD274 (Hsa)
- cd68 (CD68 molecule): marker via orthology, IEA based on CD68 (Hsa)
- cd80 (CD80 molecule): implicated via orthology, IEA based on Cd80 (Rno)
- cd86 (T-lymphocyte activation antigen CD86): implicated via orthology, IEA based on Cd86 (Rno)
- dmbt1l (deleted in malignant brain tumors 1 protein like): marker via orthology, IEA based on CD163 (Hsa)
- fas (Fas cell surface death receptor): marker via orthology, IEA based on FAS (Hsa) | implicated via orthology, IEA based on FAS (Hsa)
- foxp3 (forkhead box P3): marker via orthology, IEA based on FOXP3 (Hsa)
- il10 (interleukin 10): marker via orthology, IEA based on IL10 (Hsa)
- il6 (interleukin 6): marker via orthology, IEA based on IL6 (Hsa)
- jak3 (Janus kinase 3 (a protein tyrosine kinase, leukocyte)): implicated via orthology, IEA based on JAK3 (Hsa)
- myb (MYB proto-oncogene, transcription factor): marker via orthology, IEA based on MYB (Hsa)
- notch1 (notch 1 receptor): implicated via orthology, IEA based on NOTCH1 (Hsa)
- tlx1 (T cell leukemia homeobox 1): implicated via orthology, IEA based on TLX1 (Hsa)
- tp53 (tumor protein p53): implicated via orthology, IEA based on tp53 (Dre)

Disease: adult T-cell leukemia/lymphoma
A T-cell acute leukemia that results in abnormal increase of lymphocytes, derives from T-cells, has material basis in human T-cell leukemia virus type 1 (Deltaretrovirus priTlym1), which is transmitted by sexual contact, transmitted by contaminated needles used by intravenous-drug users, and transmitted by breast feeding. The infection results in formation of skin lesions.
Identifier: DOID:0050523
Synonyms: acute T-cell leukemia lymphoma, HTLV I associated; adult T-cell leukemia; Adult T-cell leukemia/lymphoma (HTLV-1 positive); adult T-cell leukemia-lymphomas; adult T-cell leukemias; ATLL
Parent terms: is a T-cell acute lymphoblastic leukemia; is a viral infectious disease
